ZNF555 (zinc finger protein 555)
Homo sapiens, ChEA3 tissue library, colon

Content: genes co-expressed with the factor in samples of this tissue

Co-expressed genes (300):
ZNF557, METTL6, ZNF200, ZNF430, MTRFR, ZNF37A, MEIOC, DNAL1, EIF4E, SPATA6L, AP4S1, PPP5D1P, ABCB9, KIR3DX1, XRCC2, METTL8, ZNF780A, USP8, GALR1, RNFT2, TLL2, ALG11, ZNF714, KCNB1, PUS7L,
MACROD2, ZNF445, CFAP251, ACBD7, FGF13, SRD5A1, TMEM116, C2orf81, FBXO24, L2HGDH, GPR137C, ZNF791, EFCAB6, LCLAT1, ABRAXAS1, TPTE2P2, TOGARAM2, SLFN12L, CDC20B, SCD5, IFT22, ZNF37BP, HTN1, PLEKHD1, CLN5,
TPH2, MCF2L2, CCDC148, CRPPA, KCNV1, CCDC122, ZNF562, NME7, ZNF620, INTU, IRAK1BP1, CYP46A1, ERVW-1, ADAM32, CCDC144BP, CCDC144A, KIF6, ZNF674, HINFP, AP002962.1, A2ML1, DENND2C, PCDHA4, PGBD4, ZNHIT3,
CMSS1, FAM228B, RP5-1063M23.3, GTF2IP7, CATSPERG, YAF2, OLA1P3, CFAP92, RP5-1000K24.2, HNRNPA1P54, THAP6, KLRD1, AC008072.1, CFAP221, NPHP1, APOL4, EPPIN, EFHC1, ZKSCAN3, MTO1, CTCFL, SLC27A5, C2orf92, SLC4A1AP, UNC80,
NPFFR1, FAM47E, TEX9, SLC1A6, SSTR2, TIGD1, PDCD6IPP2, CACNB4, LDHAL6CP, ANKRD20A3P, CFAP69, FBXO15, RGSL1, DRC8, FRRS1L, KIAA2012, GVQW1, SLC35D4, TPTEP1, DDHD1, ZNF382, YWHAQP5, CTD-2554C21.2, KCNA7, SPEF2,
ANKRD20A19P, IGFL4, FAM221A, KYNU, RP11-453N18.1, ZNF670-ZNF695, DNTTIP2, CCDC169, ZDHHC15, ORC4, INO80C, FCF1, AC000367.1, C12orf60, CCDC30, CA5B, UNC13C, TCTN1, CHST12, C12orf76, NTRK3, FAM241A, CYP4F8, PDZD9, PKD1L2,
ZNF568, AP3B2, TNFRSF9, LINC02898, SPTLC3, ACTR3B, CYB5R5, AGBL1, CYB5R4, RBM28, HTRA4, ZC3H11D, ZNF426, OPRM1, PAAF1, TTC7B, ST8SIA5, AKR1B15, TRAPPC3L, SCAND2P, RAD9B, ZSCAN30, SCRG1, TMC2, POU5F2,
SMIM8, CTD-3105H18.18, SLC4A5, CACNA1A, WHAMMP3, THUMPD1, TTL, TBC1D7, FAM227A, ZNF765, RPL3L, TCAF2, RP11-169L17.3, EFCAB3, ZNF891, PDE11A, SCAI, POTEI, SFXN2, TTC34, MYO16, KCNMB3, FER, FAM151B, AL023806.1,
PLA2G2C, RP11-484L7.2, ADGRD2, ZNF471, STK33, CTD-2311M21.2, CFAP74, RILPL1, TMPRSS11B, ZNF234, SLC7A14, ANKRD18B, SLC4A8, PDE12, MAGI2, SLC12A3, CRYBB2P1, EYS, LDHAL6A, POTEC, SLITRK5, NXNL2, FTO, MORN3, GRM6,
DMC1, ZNF493, ZNF527, DYNAP, ZNF419, MLANA, NANOG, WTIP, CASP14, PCDHA9, SULT1C5P, SLC22A25, MGAT4C, RPGRIP1L, SLC35E3, CREG2, ADAMTS16, ZNF333, SCLY, TMEM213, CCL16, AC008132.13, ATP5F1AP10, ASB3, MED28,
GLB1L3, ZYG11A, ZNF99, ZNF250, GADL1, FBXW12, PGBD2, CDKL5, ZFP42, GRM7, LYRM7, CSMD3, RP11-58E21.1, FAR2P1, GPALPP1, SHISA9, CDH7, XKR5, ZNF480, FRK, GLIPR1L2, CIMIP5, CFL1P1, ETFBKMT, RP11-307A17.2,
ZNF431, LPIN1, ZNF626, CEP126, CSPG4P12, SAG, RP11-9J18.1, WDPCP, POLN, PARP15, PXYLP1, NRDE2, DELEC1, RPAP2, RPS4XP5, TMEM106B, FNTA, CCDC157, DBT, ARHGAP22, CLLU1, ASPA, CHRM5, TP63, FYB2
